Organism: Aspergillus nidulans FGSC A4
Source: Gene Ontology annotations
Aspect: biological process
Evidence codes: IEA electronic annotation

Genes annotated directly (1):
- isn1 (IMP 5'-nucleotidase): involved in, IEA

GO term: inosine salvage
Any process that generates inosine, hypoxanthine riboside, from derivatives of it without de novo synthesis.
Identifier: GO:0006190
Parent terms: is a purine ribonucleoside salvage; is a inosine biosynthetic process
